Organism: Rattus norvegicus
Source: Rat Genome Database Pathway Ontology annotations
Evidence codes: ISO sequence orthology

Genes annotated directly (7):
- Smad2 (SMAD family member 2): ISO PMID:17613544; ISO PMID:18662538
- Smad3 (SMAD family member 3): ISO PMID:17613544; ISO PMID:18772397
- Smad4 (SMAD family member 4): ISO PMID:17613544; ISO PMID:18662538; ISO PMID:18772397; 1 more
- Smad7 (SMAD family member 7): ISO PMID:18662538
- Tgfb1 (transforming growth factor, beta 1): ISO PMID:17613544; ISO PMID:18313409
- Tgfbr1 (transforming growth factor, beta receptor 1): ISO PMID:17613544; ISO PMID:18313409
- Tgfbr2 (transforming growth factor, beta receptor 2): ISO PMID:17613544; ISO PMID:18313409; ISO PMID:18662538; 2 more

Pathway: altered transforming growth factor-beta Smad dependent signaling pathway
A transfoming growth factor-beta Smad dependent signaling pathway that deviates from what its normal course should be. Altered TGF-beta Smad dependent signaling has been implicated in vascular conditions and tumorigenesis.
Identifier: PW:0000614
Parent terms: is a transforming growth factor-beta Smad dependent signaling pathway; is a altered transforming growth factor-beta signaling pathway; is a altered signaling pathway pertinent to development
